Transcription factor: ZNF718 (zinc finger protein 718)
Species: Homo sapiens
Database: ChEA3, Enrichr query co-occurrence library
Content: the 300 genes that most often appear with the factor in gene lists submitted for enrichment analysis

Co-occurring genes (299):
ZNF595, EGR1, PXDN, LRIG1, HHAT, BHLHE40, ZNF141, PDE4DIP, ZNF678, CELSR1, PDPK1, ZNF107, NBEA, HOOK1, CHEK2, ZNF493, ZNF43, PLPPR3, AURKB, NCOA3, IRS2, KCNMA1, ZNF626, PTPRN2, CADPS2,
DLEC1, OSER1, PRKG1, PTP4A3, PLCB1, HOOK2, ZNF738, FGFR1, PDE4D, ZNF253, PMAIP1, ZNF714, COL5A1, ZNF876P, PKN1, CHD6, DPYSL2, GNPDA1, SMIM29, ZNF681, IGF1R, FZD9, POLR1G, FANCA, CNTNAP2,
BCL2, ZNF85, ZNF680, XRCC2, LHFPL3, THBS1, ZNF33B, ZNF649, ZNF573, JUN, RORA, NRXN3, ABCB1, ZNF594, LPAR1, ABTB3, SDK1, CSMD1, FOS, PRKCSH, MN1, NIBAN1, TFAP2A, NBPF1, DDR2,
PCDHB16, VCAN, MSH2, ZNF420, ZNF682, PDE4B, NEDD4L, TP53INP1, PCDH10, MELTF, PRKAR1B, AGO2, KIF5C, CNKSR3, BCL11A, ZNF431, LOXL2, SERPINB8, POLR1B, TXNIP, SORL1, ZNF93, JARID2, SYNE2, SGK3,
LRP8, MYO5C, DDIT4, MRPL36, RUNX2, ZNF83, PIGU, PCDHGA5, GRIK5, STC2, SCN8A, ZNF737, IL6R, ZNF345, GDF15, SATB1, MAML3, CALN1, AUTS2, TCF7L2, ARHGAP42, ZNF90, ZNF117, PTPRS, GSE1,
NR2F2, ETS1, DNMT3A, SLC8A1, NEURL1, HELLS, ZNF667, FAM111B, DHX15, DOCK10, LRBA, SGK1, RTKN2, RRM2, NRXN1, VEGFA, ZNF585B, DAB2IP, WWTR1, SLIT2, ZC3H4, AHRR, FMN1, KLF4, CECR2,
MEST, ADM, ATAD5, VLDLR, MCM3, DTL, KCNMB3, RNF4, PPP1R9A, TC2N, SHISA2, GHR, TIAM1, RNF125, ZNF470, MECOM, CACNA1A, PCDH7, CDC7, PSD3, SSBP2, ST6GAL1, ZNF91, ZNF486, SLC39A10,
SLC7A11, SLC7A1, PRIM1, RAP1GAP2, ZNF615, ZNF423, ZNF138, COLEC11, PAG1, CASZ1, DPP6, TMPO, CYP1B1, ZNF608, PBX1, KIAA1217, CAMTA1, CDK6, DNAJB6, DUSP4, SMAD3, POPDC1, ZNF529, LDLRAD4, SATB2,
CHML, BUB1B, FANK1, AKAP12, MEIS1, FOXN3, TRIB2, JMY, PTCH1, PPP2R2B, RFX3, ZNF736, ZNF829, HNRNPU, GALNT3, PLEKHA5, VWDE, ACVR2B, FLRT2, SMOC2, NREP, ZNF69, ATF3, PLXDC2, NPTX2,
SNRPN, SHANK2, EGFR, RYR2, BCL6, DLGAP1, UHRF1, ZNF92, GPNMB, TGFB2, MRTFA, CHD7, DLGAP2, ANK1, SORBS2, TNS3, EDN1, OSMR, TRERF1, ZNF577, ZNF793, IFI44L, ZNF354C, CYP21A2, ID1,
TTC28, BCAT1, EDIL3, CACNA2D3, THBS2, ZFP36L2, MCC, ZNF717, ZNF415, ZNF100, SYT14, MACROD2, PAX6, ADGRL2, NFIA, PCLO, FAR2, ARNT2, LARGE1, MAML2, BCOR, DNA2, PIK3R1, TRPS1, MALAT1,
ZNF570, ZNF257, ZNF404, NCOR2, FHL2, DNMT3B, NR4A2, TMTC1, CDH13, INPP4B, UBASH3B, WDR72, RETREG1, PLEC, SEMA6A, QKI, ZNF675, CREBRF, ZNF519, MAL2, AFF3, EHMT1, PLCB4, MAFB
